# SOX8 (SRY-box transcription factor 8)

Organism: Homo sapiens
Source: ChEA3 tissue library, lymphatic
Content: genes co-expressed with the factor in samples of this tissue

Co-expressed genes (300):
ANKRD30BP1, CTD-2218G20.1, CLEC4GP1, FGFBP3, IGKV7-3, RP11-382D8.3, FAM9A, KRT8P23, RP11-769N21.2, RP11-568G11.5, BNIP5, FMO8P, NEFM, MARK2P9, NDUFB4P3, MTND5P25, RPL7P17, RP11-330M2.3, RP11-611O2.2, IGHV5-78, RP11-101B14.4, RP11-365D9.1, RP11-330L19.2, RPL21P136, SNRPCP4,
FNDC7, RP4-800M22.2, RP11-55K22.2, RP11-269G24.7, VN1R65P, AMD1P3, RP11-101B14.1, SMR3B, RPL12P21, DCLK3, TRBV7-5, DPRXP4, RP11-1060J15.3, TRBV18, COX6B1P5, ATP5PBP1, RP11-568K15.2, RP3-425P12.4, MTND2P19, GOLGA2P4, CR1L, FBXO28, AC069542.1, AL590762.10, AC073476.1,
RAD51AP1P1, RP11-17P16.2, IGKV3OR2-268, OR4D10, AC125238.2, RP11-597M17.3, ANKRD31, RP11-173A6.2, AP1B1P1, COX6CP17, MTCO3P44, CTB-179I1.2, RPS27P16, RP3-366N23.4, MTCO3P23, RP11-326A13.3, QRFP, ZPLD1, ARB2BP, AC008759.1, LRRC72, RSL24D1P11, RP11-113K21.1, RP11-136I13.2, RP11-349G13.1,
CTD-2613O8.1, RP11-820K3.4, SLC10A2, DDX11L8, FAF2P1, ZNF775, RPL13P4, RP11-330C7.4, IGHJ3, MTCO1P4, RPL23AP55, IL1RN, RP11-541E12.1, PLET1, CROCCP5, RPS15AP16, C7orf25, IGHV1OR16-3, ALX4, BCLAF1P1, TACR1, TUBB3P1, CTD-2501B8.1, FCF1P7, RPS3AP12,
RP11-10D7.5, TRAJ35, RP1-128O3.5, IGBP1P1, DPY19L2P5, RPL13P6, RP11-662B19.1, OPN1LW, MTCO1P6, RP11-677N16.1, AOC2, RP11-405L18.4, BOLA2P2, POLHP1, C4orf17, HSD3BP4, DYNLL1P2, PCDHGB9P, NT5CP1, KCNJ9, MAGOH3P, RP11-299J3.6, FCF1P2, IGLV3-16, CDCA4P1,
OR2D3, SPATA32, RP11-170N16.2, AC007919.19, RP11-292B8.2, MMP9, RP4-744I24.4, RBAK-RBAKDN, DIO1, AC079781.7, NT5C1B-RDH14, ZMYND19P1, B3GNT4, GAPDHP59, IGKV6D-21, HNRNPA1P35, TEX26, AL022345.7, IGKV3D-7, RP11-587D21.1, CTD-2083E4.5, TRAJ2, MTND5P33, ZNF747, CEACAMP3,
RP11-162G10.1, MMP19, CREG1, RP11-231N9.1, HMGB1P20, RP11-506B6.7, ANGPTL7, ALOX12B, RPL35AP23, DNAJC19P5, TRAV38-2DV8, MTND4LP7, PDLIM1P4, IGHV6-1, SSX6P, EREG, DSC1, RPL5P30, NUTM1, GJB7, TRAJ29, DEFB132, AC074338.4, FPR3, RPL23AP23,
OR5K2, TRAJ32, TRAJ21, RP11-1174L13.2, RP11-307O1.1, OR7A5, C16orf95, TRAJ46, IGKV3-20, CH17-224D4.2, TRBJ2-2, GUCA1B, RP11-317B17.4, NPM1P26, ELOCP19, DDX11L5, YBX1P8, RIBC1, ILRUN, CXorf65, AC073072.1, TRBV24-1, SLC25A6P3, COQ10BP2, BANF1P1,
HMGB1P44, CD300E, AC005154.8, FTLP6, YRDCP1, WI2-1896O14.1, TRAJ37, TXNL4B, DHRS13, GDF5-AS1, DLX5, RCVRN, REDIC1, TRAV8-1, RP11-479I16.2, HLA-U, LHFPL2, DRC3, FAM89A, RP11-18B3.2, ZHX2, SMIM17, RP11-797H7.1, FRG2C, ITGB1BP2,
RP11-289A15.1, RP11-320P11.1, ZNF17, C15orf62, LGMN, CDR2, CNTN2, WDCP, IGHJ4, NT5CP2, ATP5PBP5, OVCH1, RP11-766H1.1, HECW1, TRPV3, TICAM1, KCTD9P4, MTND1P11, CD209, SGSM1, IGKV6D-41, KRTAP19-8, NEURL1, RP11-665C16.1, TMEM86A,
RPS20P4, DUXAP7, AC005086.1, RP11-467H10.1, AC011933.2, TPM3P7, GS1-388B5.3, SLC17A7, B4GALT1, OR7E93P, CLLU1, RPL39P31, TNFRSF1B, RP11-649E7.8, CA4, AKAP11, WFIKKN2, PROK2, AP001052.1, CLEC2A, CCL28, RP11-231P20.6, CUZD1, MRPL53P1, RP11-576N17.3,
HSD3BP1, RP11-389O22.5, ZNF398, RPL35P3, ECHDC1, PUS10, EIF3EP2, UBE2R2, PDZD9, RP11-1114A5.6, AC097463.1, TMEM51, CXCL5, RP1-152L7.8, GLYATL1P2, PDCL3P5, CELA2B, OR5B1P, RP13-15M17.1, AC226119.4, AC007908.1, MTND2P13, CNTD1, AC125238.3, CA11
